PMC1769521__F2
Homo sapiens, Harmonizome dataset PFOCR Pathway Figure Associations 2024

Senescence via tumor suppressor pathways (Pathway Figure Optical Character Recognition, )

Study: PMC1769521
Link: https://pfocr.wikipathways.org/figures/PMC1769521__F2.html
Set type: pathway
Association: protein-pathway associations extracted from figures in published literature
Measurement: association by literature curation

Genes (8):
BMI1, CBX7, CDK2, CDK4, CDK6, MDM2, PML, TBX2
